Gene list: HP_ABNORMAL_RIGHT_ATRIUM_MORPHOLOGY
Species: Homo sapiens
Database: MSigDB 2026.2.Hs, Human Phenotype Ontology
Description: Abnormal right atrium morphology. Any structural abnormality of the right atrium. []
Exact source: HP:0025580

Members (30):
MYBPC3 TNNI3 GATA4 MYH6 EMD MYPN RPL3L NEXN BANF1 SOX17 ABCC6 TLL1 CITED2 ACTC1 HYAL2 TBX5 MYL2 MPDZ GATA6 PPP1R13L NKX2-5 TBX20 FLNA FLNC TNNT2
MCM10 AGR2 KIF20A NOTCH1 ALPK3
